# PLA2G4D

Organism: Homo sapiens
Source: miEAA, miRTarBase mature

microRNAs (20):
hsa-miR-1199-5p, hsa-miR-6751-3p, hsa-miR-4772-5p, hsa-miR-4474-3p, hsa-miR-4663, hsa-miR-1233-3p, hsa-miR-383-5p, hsa-miR-513a-3p, hsa-miR-1225-3p, hsa-miR-6507-5p, hsa-miR-5683, hsa-miR-154-5p, hsa-miR-548v, hsa-miR-513c-3p, hsa-miR-3606-3p, hsa-miR-1288-5p, hsa-miR-3613-3p, hsa-miR-186-5p, hsa-miR-651-5p, hsa-miR-5690
